INTRACELLULAR ORGANELLE
Homo sapiens, Enrichr library COMPARTMENTS Curated 2025

Set type: proteins located in a subcellular compartment
Resource: https://compartments.jensenlab.org/Search

Genes (1000):
CISD3, FIS1, SLC31A2, MAP10, GIMAP7, ZPR1, HDGFL2, TMEM94, HTN3, UBAC2, SIMC1, CRYZL1, ANXA8L1, WHAMM, TLK2, MON1B, RAP1GDS1, ARHGAP11B, MFSD8, RPL11, LRRC49, CD164, TMEM9B, DAO, PTK2B,
WWP2, NUDT6, ABCC12, ZNF451, CIDEC, CNOT6L, RASSF1, NUS1, MKS1, CASD1, CPNE7, SNX13, DEFB106B, WWC1, H2BW1, CFAP161, KIZ, CYP4V2, ZFP69B, CAPN6, SCTR, ZNF777, MMP27, NPAT, PAGE4,
EIPR1, TMTC4, TMEM167A, SDF2L1, CPLANE2, PCID2, PRKAR2B, MPC1L, BTBD2, SULF2, METTL16, TEP1, STMN1, FERMT1, MPHOSPH9, KRT82, PLEKHG4B, EMC7, TMEM127, ZDHHC1, DCLK2, USP50, POF1B, FOXI3, LDAH,
GALT, SRARP, OBI1, PFN2, MID2, CARS2, SERBP1, CYP4F22, TESPA1, CTBS, TSPAN32, PIH1D1, IFITM3, SLC46A1, AVL9, ABCB7, TNNT1, TMEM35A, ACOT11, ZFC3H1, TEX9, LPCAT3, SLC26A7, MTBP, RHEB,
DONSON, CFAP210, UPP2, RAB34, IL4I1, YWHAG, KLHL15, SH3PXD2A, ALOX5AP, ZBP1, NAA30, DAOA, YTHDF1, ARRDC3, PTPN3, PPFIA3, ACTA2, POFUT1, CACNA1S, TNMD, KCNK12, FAM53B, H2AC11, SAV1, TPRN,
RBM33, CLEC2D, TM9SF4, NOMO2, DUOX2, ARMC1, LARP1, DPY19L3, TCP1, ABHD11, TLN2, SLC50A1, NRDE2, DAGLA, KLHL31, TTC17, FOXRED2, NTMT2, DTWD2, ZNF37A, PFDN2, FPGT-TNNI3K, GADD45G, INPP5K, SGSM2,
ARHGEF7, EML1, SMIM26, CDKN2B, CYP4Z1, METTL9, STIM2, MTCL2, LZTS2, TCP11, PPP1CC, TMEM203, ZFP36L1, PDLIM1, BTK, ZFP36, SPX, RNF19A, DTWD1, MOB4, MAPK8IP1, SLC30A10, SERPINE2, FKBP3, TPD52,
ACSBG2, CARTPT, MTMR6, CCT6A, AQP9, ARHGEF2, SSUH2, PRKAR2A, FGFRL1, PMVK, ENDOV, PEF1, SGTA, RIPOR1, GABRA2, MBLAC1, USP14, ZNRF4, RETREG3, LRRC8E, MTMR9, PEX16, OOEP, DEPDC1, MAGEA2B,
CTSO, RAB15, CCDC78, KLHL1, SLC31A1, TMC8, HSD17B13, CRYGC, MARCHF4, CALCRL, SLC35F1, TMEM126A, OR51E2, CEP135, MYEF2, GPRASP2, STRADB, BLOC1S3, CENATAC, UGCG, CCDC117, SLC25A52, TRIM13, DNPH1, RAB11FIP4,
CPA4, CLMP, PEX11G, COPS9, DZIP1L, SLC52A3, GPR61, CCT7, ZCCHC4, AHDC1, UBE2G2, SPINK2, MMP2, RPL37, EIF3E, GYPC, SCAP, NDUFAF8, CCP110, LGALS12, STRIP1, NME1, TXNDC8, FLVCR2, GNAS,
DCUN1D5, PRX, EVI5, SNX30, QRSL1, METTL8, SCD5, SARS1, HINFP, KRTDAP, RELCH, SCML2, S100A5, STARD13, PRSS16, RPL38, ITGA8, ANKRD9, JMJD8, TNFRSF10A, SIRT4, HDAC11, DZANK1, G6PC1, ABLIM2,
TGFBR1, HRK, RALY, DIPK2A, IFIT2, CCDC61, ACKR1, PRICKLE3, LCK, PDCD5, GAN, FASLG, SLIT3, PRDX1, EIF4E2, SLC37A4, PRCD, ZNF418, SRSF1, WDR12, SAMD1, RDH11, EMC2, PXDN, CEP44,
PLD3, MICALL1, FBXO38, PEX6, RPL18A, NEK3, PEAK1, GLIPR2, KANK2, CT55, WASF3, MEX3A, FCMR, USP17L26, SLC25A25, POU2AF3, TUNAR, TRIM7, TBC1D7, RPUSD3, KIFBP, CCDC57, SKOR2, STK36, ST6GALNAC1,
DEFB106A, RABGAP1L, CIAO1, ARHGDIA, TNFAIP1, MTSS1, CEP78, SCAMP5, PYROXD1, RBM47, OCA2, CMTR2, CLEC18C, LRRTM1, EMC4, DEPTOR, CSAG1, SUGCT, EMC6, DUSP21, MMD2, SNX11, ANKK1, P2RX4, RGS2,
CHFR, CIB2, ESYT3, CLN8, CLIC5, MARCHF9, GEMIN7, DYNLT3, GPR85, LACRT, MTMR4, ZNHIT3, HSPB1, SLC22A14, TRIM54, RIPOR2, RNF43, SIL1, ABL2, FAM76B, SLC39A14, EIF5AL1, CNOT12, DDX27, LRRC26,
RPL39, KCNJ18, TBPL2, ADI1, BOLA1, TMX1, ATE1, MRC1, MIB1, FTSJ1, ZBTB40, CACNA1A, ZFYVE19, CORO2B, ZNF501, ALG11, FAM91A1, TTLL6, FCHO2, SETD4, CDK11B, IFT122, RPL22, CDK11A, LAPTM4A,
TIGAR, BRPF3, KIAA1217, SPOUT1, PNPT1, USP19, IDI1, CORO1B, UGT3A1, RD3, PLEK2, ACTRT1, XK, ZNF341, NAA60, ZC3H3, ACER3, ODAD2, METTL15, PER3, BROX, WDR37, RAP1GAP, METTL21C, PLCG1,
VAPB, DUS1L, CCDC18, SCYL1, TMEM260, CFAP77, SNX4, SH3GLB1, MPP2, TYMS, CRY1, RUSC2, LRRC8A, ASGR2, APOL2, ZNF268, UMPS, CUL5, JPT2, SLC26A9, ENTPD2, S100A6, HELQ, FGFR1, RNF125,
TEC, CABP7, PHIP, EXOC4, RNF135, NCKIPSD, ABHD12, PRDM10, BLTP3A, BLTP3B, SERPINI1, CPEB2, VPS36, ZFAND1, PUS7, GPR137C, ENTR1, MT1F, DCAF12, PIGV, PRUNE1, MIPOL1, PHLPP1, HAO2, DERL2,
TNNC2, MBD3L2, SMIM14, GFI1, TM4SF5, ARRDC1, CCDC9, ST3GAL2, LYST, GSKIP, METTL6, OSER1, REP15, TSC22D1, NPRL3, GKN1, EIF4A1, TMEM147, GATC, HAS2, LOC102724428, LZTR1, GIT2, MTM1, FGF10,
TMEM100, RAB39B, HAUS2, GRM6, LPAR1, RUFY4, RTTN, RNF144B, SLC35D4, SLC45A2, GPR137B, ANTKMT, RPE65, CLN5, YRDC, CRHR1, RPL29, TRPC4, SLC35A5, MAGEA2, WDR83OS, TGM4, BIRC2, PDZD8, ARFIP1,
CDAN1, TREX1, SMCHD1, TTL, ZNF655, CABP2, SLC17A3, TMCC3, PTPN22, SEPHS1, PUS10, TMEM120A, FAM170A, DEPDC5, TMEM198, GPAT3, KRT71, CCNB1IP1, TRMT2B, ANKRD53, EFHB, SSX2IP, LARGE1, SYNJ2BP, VPS37B,
ADRB1, RTKN2, EMC3, GRAMD1A, CORO1A, ACER2, USP17L2, RAB22A, TMEM18, ACTG2, MNS1, TCHH, SPACA7, TMEM223, CEP55, FFAR4, LMTK2, KRT84, FER, TRPM1, RET, PFDN4, NBDY, ZNF10, EPG5,
GPR137, FAT1, PIGY, STIMATE, HTN1, CCDC102B, NBAS, ZBTB7A, CDIP1, TMCC2, YES1, PWWP2A, THBS2, ASAP2, CCDC28B, MCRIP1, LAPTM4B, GPR15, POC1B, ZBTB48, PANX1, SPATA16, EXOC8, MDFIC, SACK1G,
TBC1D31, EPHA5, APOLD1, PCNX4, YTHDF3, HMGXB4, MON1A, GRAMD2B, SERPINA5, IFIH1, RAPGEF2, EPDR1, SLC5A5, PGAP4, IRGC, DYNAP, SLC17A6, DRAM1, DAZ1, JTB, GLYATL2, TP53TG3F, FAM8A1, ARF4, SLC1A5,
GADD45B, TRIM71, NENF, WDR45B, MAPK15, PEX13, SNX7, MYH14, SRP54, TMEM67, ANO7, PHETA1, TSKS, TMPRSS4, YWHAH, DRC3, PXYLP1, JMJD7, PPAN-P2RY11, ACBD6, CYGB, HAS3, RADIL, RNF11, DENND10,
TRIM63, H2AC20, COX19, ARRDC2, NCKAP5L, FMC1-LUC7L2, ALPK1, TMEM167B, NUDT3, RHBDF1, RPL21, PRSS57, ZNF263, MINK1, SLC39A9, SRCIN1, UBE3B, DNER, ZNF804A, CHKA, ANXA6, TLR6, TANGO2, MN1, SLC25A36,
PPP2R1A, SLC30A1, RBM20, TMEM14A, ZG16, ALOX15, DERL3, PPP2CA, VASH1, SMIM45, SAMD9L, DOLK, HAUS5, SELENON, STYXL1, PLPP2, TMEM39A, AQP5, NAT14, ENTREP1, PIGB, SGCD, PDE6D, IER3, CEP89,
RPL30, RND3, PPP1R21, ARMH3, EMC10, TPT1, CEP95, EML3, BAG4, OTUD5, ANKRD13A, SIGMAR1, KCNRG, WDR91, WNK1, THSD1, PET117, XPO7, EIF3B, TRIM55, STRN3, HLCS, ACSBG1, CALB1, TMEM174,
CDC42SE2, ACOT8, DTNB, ARMC9, RNF152, PELI1, SVEP1, BCL10, PRR11, CCDC116, GSAP, TBC1D30, UNC119, C2CD2L, CUL7, SLC41A3, CCDC15, PTPRE, CDK10, SPDL1, OTULINL, PRSS50, HMGN2, LMBR1L, SRP72,
CAMK1D, ADRA1B, TNNT3, MCRIP2, TMEM170A, DAB2IP, ZNF385B, TRIOBP, CCDC77, ESYT2, HAUS4, PUM3, BLOC1S5, CCDC38, LOC102724560, RSRP1, CABP1, SCLT1, FGF12, ADAM19, LEPROT, RNFT1, KIR2DL4, TMEM41B, HPN,
PLPP3, H2AC7, MUL1, DNAAF6, TBC1D16, PAQR4, AKAP14, FKBP10, SMIM30, ROMO1, CLEC16A, ELP6, TNFRSF1A, CEP295, TCP11L1, TMSB10, CECR2, BSCL2, ZC4H2, RAP2A, SERTAD3, TRPM6, ASB11, EPHX3, TRIM16,
FBXO28, STK38, CDC42SE1, FAM184A, CFH, EXPH5, FAM161B, INTU, TSPOAP1, DUOX1, GABPB2, GZMA, RPL35A, TMEM68, ZNF83, CLEC18A, DHRSX, ARHGAP11A, SLC25A51, USPL1, ALMS1, AADAC, FGFR2, PHF13, ODF2L,
CCT5, SH3BP1, BNIPL, GEMIN6, DSCC1, SNX9, IQCF1, CYP4F2, SGSM1, SLC22A5, ZNF675, TLE5, MMUT, ACRV1, CRBN, AARS2, DUOXA1, CEP41, ATXN2, ACP5, SLC35G1, CEP104, SPC25, BLOC1S6, NCLN,
POC1A, LIMCH1, SLC22A4, SPRR2B, PGK1, NUDT1, DHRS7, DMWD, USP17L24, TP53INP2, NUPR2, AFG2A, LMBR1, CLEC18B, H2AC19, TOR1B, CFAP144, CEP97, HOXC12, ETFRF1, SNX33, FAM47E-STBD1, GNA13, FAM174B, INKA1,
METTL4, TMEM59, MAGEA1, RBM38, SERAC1, AFG1L, HECW2, TMEM87A, ZMYM2, NME7, MON2, KLHL2, DLGAP2, PRDM11, ELOVL4, SPAAR, CMC2, TGM2, SH3BGRL, PHB2, NRDC, TSC2, SPICE1, LDAF1, SLC27A5,
NAA20, EEA1, ABCD1, AP5M1, PFN1, SDF2, ZFYVE21, TLR1, CORO1C, SNX3, GRM4, ARHGAP10, SAMSN1, ATP1A3, MYBPHL, TRIM52, ANO9, ATP10A, MT1E, SLC37A1, MAB21L2, TCTN3, KLHL21, BOLA2B, DOK1,
VMA22, CUTA, FBXW7, RCC2, H2BW2, NOM1, DMXL2, TTC4, SCO1, SMIM22, NUDT16L1, APBB2, PATE4, KCNG3, ERH, CARMIL2, COLGALT1, AFF2, DNAJB8, QKI, STRA8, DIS3L2, BCL2L12, N4BP2L2, HSH2D,
ENPP7, SLC38A7, RFTN1, SPSB3, RIPK2, SSH1, FUBP3, MINDY4, EARS2, CAMLG, KCNK16, IFFO1, ADCK2, TMTC3, PLCZ1, PLAA, SLC22A13, ABCB10, OSBPL8, PLA2G4B, H1-2, LIPG, CFAP65, CEP76, TXNDC16,
WRNIP1, ZDHHC22, MYADM, B9D1, CIP2A, SPINDOC, UGT2B28, CCNL1, NINL, PLA2G3, MPDU1, CXCR4, CIMIP2B, TBCCD1, DDX18, MARVELD2, ZBTB16, HMGCLL1, H2AZ1, YWHAQ, PROM1, PANO1, PEX12, ZNF750, TMEM238L
